microcephaly, epilepsy, and diabetes syndrome 1
Xenopus tropicalis, Alliance of Genome Resources disease annotations

A microcephaly, epilepsy, and diabetes syndrome that has material basis in homozygous or compound heterozygous mutation in the IER3IP1 gene on chromosome 18q21.

Identifier: DOID:0070830
Synonyms: IER3IP1-RELATED CONDITION; MEDS1
Parent terms: is a microcephaly, epilepsy, and diabetes syndrome
Evidence codes: IEA electronic annotation

Associated genes (1):
- ier3ip1 (immediate early response 3 interacting protein 1): implicated via orthology, IEA based on IER3IP1 (Hsa)
